# PMC8046804-41467 2021 22478 MOESM11 ESM.xlsx-Del AA-TCGA-Unnamed 36 TEAD1

Organism: Homo sapiens
Source: Enrichr library Rummagene transcription factors
Set type: gene sets mined from supplementary tables of open-access papers
Resource: https://rummagene.com/

Genes (274):
PUS10, SERTAD2, PPP3R1, PTCD3, PDCL3, DUSP11, TMEM182, SUCLG1, PEX13, FIGLA, TRIM51, EHBP1, POU3F3, CHST10, COA5, TET3, ZAP70, TLX2, ACTR2, CD8B2, RMND5A, COMMD1, SLC9A2, UGP2, MXD1,
PRADC1, IL33R, UXS1, CCT7, ACTG2, MRPS9, TCF7L1, ACTR1B, AAK1, INPP4A, TRIM49D1, SLC4A5, TRIM49C, GCFC2, RPL31, UNC50, SLC9A4, CAPG, TIA1, VAMP5, B3GNT2, MITD1, OTX1, SH2D6, LBX2,
MAP4K4, SANBR, EIF5B, STARD7, TRIM64, WBP1, LIMS1, TRIM77, TRIM49D2, FAM178B, CCDC138, MTHFD2, DNAH6, LYG1, GPR45, FAM161A, MOB1A, MCEE, TRIM64B, TEX261, ADRA2B, RPIA, GKN2, ANTXR1, NOTO,
TMEM17, REG3A, SLC67A2, MDH1, IL18RAP, KCMF1, FHL2, SPR, IL36R, WDPCP, CLEC4F, PCGF1, LONRF2, PAPOLG, KRCC1, AUP1, DNAAF10, ANKRD23, CEP68, ARHGAP25, CREG2, ECRG4, DGUOK, PROKR1, REG1B,
GPAT2, SPRED2, SULT1C4, NCK2, APLF, CCT4, MRPL30, XPO1, SNRNP27, POLR1A, USP39, NFU1, TMEM131, VAMP8, SULT1C3, FBXO41, MEIS1, RAB1A, CCDC142, TMSB10, DYSF, FABP1, TBC1D8, M1AP, ANKRD53,
RNF181, LOXL3, AFF3, ANKRD39, KDM3A, MRPL53, ZNF2, FOXI3, SNRPG, EIF2AK3, SLC5A7, ITPRIPL1, MAL, MGAT4A, CNGA3, LYG2, MRPL19, IL1R1, TRIM49B, SNRPGP15, SEMA4F, LGALSL, TGOLN2, TACR1, CYP26B1,
RTKN, PCYOX1, CNNM4, RNF149, ADD2, TRIM49, ST6GAL2, NAGK, EDAR, STAMBP, SH3RF3, TRIM64C, REG1A, TMEM150A, INO80B, FAHD2B, PELI1, SMYD5, REV1, ATP6V1B1, CRACDL, TXNDC9, RNF103, MAT2A, ZNF638,
PNO1, HK2, PLEK, GKN1, HTRA2, ST3GAL5, LRRTM1, CD8B, VWA3B, GMCL2, FBXO48, EMX1, REL, VAX2, EXOC6B, CNOT11, ARID5A, TMEM127, CTNNA2, SNRNP200, REEP1, TRIM51G, CD8A, EGR4, BMP10,
DQX1, PAIP2B, ELMOD3, EVA1A, FER1L5, CD207, POLE4, SLC1A4, KANSL3, TGFA, SMYD1, NAT8B, ASTL, CNRIP1, NAT8, TEKT4, TRIM43, SFTPB, MRPS5, COX5B, MPHOSPH10, C1D, DCTN1, IL1R2, SULT1C2,
ATOH8, ASPRV1, LRRTM4, LMAN2L, SEMA4C, IL18R1, TRIM43B, DOK1, ANXA4, KCNIP3, LIPT1, TIMCC, TPRKB, TSGA10, GMCL1, CIAO1, BCL11A, PROM2, VPS54, NMS, RANBP2, GFPT1, WDR54, DUSP2, RFX8,
TGFBRAP1, RNF103-CHMP3, RETSAT, ETAA1, NCAPH, NEURL3, PCBP1, NPAS2, CHMP3, IMMT, MRPL35, THNSL2, REG3G, BOLA3, RAB11FIP5, FAHD2A, USP34, AFTPH, GGCX, ALMS1, GCC2, CNNM3, MOGS, SFXN5

Study: PMC8046804
